Organism: Homo sapiens
Source: miEAA, miRTarBase mature

microRNAs (27):
hsa-miR-3169, hsa-miR-192-5p, hsa-miR-16-5p, hsa-miR-4515, hsa-miR-6733-5p, hsa-miR-20a-3p, hsa-miR-4686, hsa-miR-190a-3p, hsa-miR-6739-5p, hsa-miR-6076, hsa-miR-1911-5p, hsa-miR-3148, hsa-miR-4646-5p, hsa-miR-129-2-3p, hsa-miR-215-5p, hsa-miR-6797-3p, hsa-miR-1277-5p, hsa-miR-204-3p, hsa-miR-199a-5p, hsa-miR-4668-5p, hsa-miR-28-5p, hsa-miR-125b-5p, hsa-miR-3682-5p, hsa-miR-24-3p, hsa-miR-5011-5p,
hsa-miR-34c-5p, hsa-miR-3153

microRNA set: UNG
